GO term: zinc ion import into Golgi lumen
Species: Gallus gallus
Database: Gene Ontology annotations
Description: The directed import of zinc(2+) from the cytosol across the Golgi membrane into the Golgi lumen.
Identifier: GO:1904257
Synonyms: cytosol to Golgi apparatus zinc transport; zinc II ion import across Golgi membrane; zinc ion import across Golgi membrane; zinc ion import into Golgi apparatus; zinc(2+) import across Golgi membrane
Parent terms: is a zinc ion import into organelle; is a cytosol to Golgi apparatus transport
Aspect: biological process
Evidence codes: IBA biological aspect of ancestor; IDA direct assay; IEA electronic annotation; IMP mutant phenotype; ISS sequence or structural similarity

Genes annotated directly (3):
- SLC30A5 (solute carrier family 30 member 5): involved in, IDA PMID:15525635; IMP PMID:15994300; IBA; IEA; 1 more
- SLC30A6 (solute carrier family 30 member 6): involved in, IMP PMID:15994300; ISS; IEA
- SLC30A7 (solute carrier family 30 member 7): involved in, IDA PMID:15525635; IMP PMID:15994300; IBA; IEA
